Relations of Homo sapiens PDE1C in MSigDB transcription factor motif sets, through Pathway Commons

PDE1C has its expression controlled by TCF3; ZEB1.